Adipocyte-derived leucine aminopeptidase (ERAP1)
Therapeutic Target Database, literature-reported target

Gene: ERAP1
Synonyms: Type 1 tumor necrosis factor receptor shedding aminopeptidase regulator; Puromycin-insensitive leucyl-specific aminopeptidase; PILS-AP; ERAP1; Aminopeptidase PILS; ARTS-1; ALAP; A-LAP
Class: Peptidase
EC number: EC 3.4.11.-
Function: Aminopeptidase that plays a central role in peptide trimming, a step required for the generation of most HLA class I- binding peptides. Peptide trimming is essential to customize longer precursor peptides to fit them to the correct length required for presentation on MHC class I molecules. Strongly prefers substrates 9-16 residues long. Rapidly degrades 13-mer to a 9-mer and then stops. Preferentially hydrolyzes the residue Leu and peptides with a hydrophobic C-terminus, while it has weak activity toward peptides with charged C-terminus. May play a role in the inactivation of peptide hormones. May be involved in the regulationof blood pressure through the inactivation of angiotensin II and/or the generation of bradykinin in the kidney.

Drugs by highest clinical status
Investigative: PMID23916253C17 (inhibitor)
